Organism: Drosophila melanogaster
Source: FlyEnrichr library GO Biological Process GeneRIF Predicted zscore
Set type: genes predicted for the term from their co-expression with genes already linked to it

Genes (51):
- Pc (Polycomb)
- RhoGAPp190 (Rho GTPase activating protein p190)
- Gfrl (Glial cell line-derived neurotrophic family receptor-like)
- retn (retained)
- Dlip3 (Dorsal interacting protein 3)
- Utx (Utx histone demethylase)
- Nlg3 (Neuroligin 3)
- dlg1 (discs large 1)
- Tl (Toll)
- Cbl (Cbl proto-oncogene)
- hb (hunchback)
- Su(H) (Suppressor of Hairless)
- Lar (Leukocyte-antigen-related-like)
- chn (charlatan)
- MED24 (Mediator complex subunit 24)
- toy (twin of eyeless)
- 2mit (2mit)
- Sirt1 (Sirtuin 1)
- sNPF (short neuropeptide F precursor)
- pre-mod(mdg4)-AD (pre-mod(mdg4)-AD)
- Sxl (Sex lethal)
- Plc21C (Phospholipase C at 21C)
- Atg5 (Autophagy-related 5)
- chif (chiffon)
- Abp1 (Actin binding protein 1)
- rut (rutabaga)
- Cdc6 (Cell division cycle 6)
- Lrrk (Leucine-rich repeat kinase)
- Gug (Grunge)
- tgo (tango)
- aPKC (atypical protein kinase C)
- Hmr (Hybrid male rescue)
- Kdm5 (Lysine demethylase 5)
- skd (skuld)
- ey (eyeless)
- Sfmbt (Scm-related gene containing four mbt domains)
- Pka-C1 (Protein kinase, cAMP-dependent, catalytic subunit 1)
- cact (cactus)
- mbt (mushroom bodies tiny)
- Oamb (Octopamine receptor in mushroom bodies)
- mod(mdg4) (modifier of mdg4)
- ago (archipelago)
- Jarid2 (Jumonji, AT rich interactive domain 2)
- Atg17 (Autophagy-related 17)
- AGO1 (Argonaute-1)
- Drep2 (DNA fragmentation factor-related protein 2)
- pum (pumilio)
- lola (longitudinals lacking)
- zld (zelda)
- Ir68a (Ionotropic receptor 68a)
- Mad (Mothers against dpp)

Gene list: larval salivary gland morphogenesis (GO:0007436)
